# translation (GO:0006412)

Organism: Caenorhabditis elegans
Source: WormEnrichr library Coexpression Predicted GO Biological Process 2018
Set type: genes predicted for the term from their co-expression with genes already linked to it

Genes (200):
ubq-2 ears-1 sti-1 erfa-1 golg-5 rpl-7 fkb-6 mrpl-16 mtss-1 cept-1 lars-1 Y53C12B.1 strt-10 dhod-1 rplp-0 sptl-1 bckd-1B dro-1 mrpl-47 rps-5 tars-1 rps-14 phb-2 erm-1 mrpl-11
daf-31 mars-1 ddl-3 pars-1 spl-1 rpl-6 cblc-1 iars-1 abhd-3.2 rps-10 letm-1 rpl-10a fbf-2 rpl-13A F46B6.6 cars-1 eif-3.B nars-1 fars-1 nsun-2 mrps-15 tufm-2 umps-1 atad-3 mrps-9
qars-1 natb-1 dis-3 haf-6 nud-1 ndab-1 tufm-1 Y53G8AR.8 hpo-29 hip-1 rack-1 tsn-1 mcat-1 rps-16 gta-1 rbd-1 cps-6 cpr-5 gfm-1 kars-1 rps-3 cox-15 F09E5.3 timm-17B.1 vars-1
ife-3 F52C12.2 sod-2 rrp-1 pas-4 fars-2 rpl-31 eelo-2 rpl-17 mrps-2 tpi-1 rpsa-1 rpl-8 rpl-22 gcn-1 mppa-1 mppb-1 rpl-24 rps-20 rps-23 mrps-17 elo-2 fars-3 cyc-2.1 rpt-6
rps-15 hsp-6 cri-3 haao-1 coq-8 rpl-11.1 mrpl-39 nduf-6 rpl-9 mtrf-1L fdps-1 spg-7 rplp-1 nduv-2 rps-7 R74.7 mrpl-2 ocrl-1 rpc-25 pph-5 mrps-12 rpl-10L rpl-29 lars-2 tomm-40
rpl-3 T22D1.3 rpl-23A.2 abce-1 rps-27A dpm-1 hsp-1 cct-4 puf-12 rpl-26 cra-1 manf-1 abcf-3 nsun-1 K05C4.5 tag-151 pas-7 tin-44 rps-9 wars-1 eef-2 dars-1 Y54E10A.11 copg-1 mac-1
drr-2 cdkr-3 ndus-8 ife-1 mrpl-24 sart-3 fce-1 haf-4 alkb-8 map-2 gldi-1 rpl-36 rpl-5 rpl-35 nduf-9 K10C3.5 mrps-18B iars-2 mrpl-41 rpl-15 T04A8.7 nuo-5 prde-1 hmgs-1 rpl-34
ubh-4 rpl-14 coq-5 sqv-4 rps-4 Y45F10D.7 hsp-60 erfa-3 let-754 nuo-1 rps-19 haf-9 ech-7 daf-41 gsy-1 kat-1 phb-1 hsp-90 cyn-3 timm-23 oatr-1 rps-8 ech-5 gmps-1 cyc-1
